Organism: Mus musculus
Source: Alliance of Genome Resources disease annotations
Evidence codes: IEA electronic annotation

Associated genes (1):
- Ank3 (ankyrin 3, epithelial): implicated via orthology, IEA based on ANK3 (Hsa)

Further genes annotated to more specific terms (28):
- Bmpr1a (bone morphogenetic protein receptor, type 1A)
- Hivep1 (human immunodeficiency virus type I enhancer binding protein 1)
- Hivep3 (human immunodeficiency virus type I enhancer binding protein 3)
- Csnk1a1 (casein kinase 1, alpha 1)
- Hivep2 (human immunodeficiency virus type I enhancer binding protein 2)
- Bmp4 (bone morphogenetic protein 4)
- Smad5 (SMAD family member 5)
- Acvr2a (activin receptor IIA)
- Dusp10 (dual specificity phosphatase 10)
- Apc2 (APC regulator of WNT signaling pathway 2)
- Acvr2b (activin receptor IIB)
- Smad9 (SMAD family member 9)
- Stk11 (serine/threonine kinase 11)
- Mir155 (microRNA 155)
- Csnk1e (casein kinase 1, epsilon)
- Smad1 (SMAD family member 1)
- Bmp2 (bone morphogenetic protein 2)
- Apc (APC, WNT signaling pathway regulator)
- Bmpr1b (bone morphogenetic protein receptor, type 1B)
- Axin2 (axin 2)
- Ihh (Indian hedgehog)
- Smad4 (SMAD family member 4)
- Plcg1 (phospholipase C, gamma 1)
- Rnf43 (ring finger protein 43)
- Mutyh (mutY DNA glycosylase)
- Msh3 (mutS homolog 3)
- Csnk1d (casein kinase 1, delta)
- Nthl1 (nth (endonuclease III)-like 1 (E.coli))

Disease: Cronkhite-Canada syndrome
A stomach disease characterized by gastrointestinal hamartomatous polyposis, alopecia, onychodystrophy, skin hyperpigmentation, and diarrhea.
Identifier: DOID:6225
Synonyms: gastric Cronkhite Canada polyposis; Gastrointestinal Polyposis; Intestinal Polyposis; polyposis, skin pigmentation, alopecia, and fingernail changes
Parent terms: is a intestinal disease; is a stomach disease
Child terms with annotated genes: familial adenomatous polyposis (14); juvenile polyposis syndrome (14); Peutz-Jeghers syndrome (1)
